GO term: Toll-like receptor binding
Species: Canis lupus familiaris
Database: Gene Ontology annotations
Description: Binding to a Toll-like protein, a pattern recognition receptor that binds pattern motifs from a variety of microbial sources to initiate an innate immune response.
Identifier: GO:0035325
Synonyms: TLR binding
Parent terms: is a signaling receptor binding
Child terms with annotated genes: Toll-like receptor 4 binding (2); Toll-like receptor 2 binding (2)
Aspect: molecular function
Evidence codes: IBA biological aspect of ancestor; IEA electronic annotation

Genes annotated directly (5):
- CD36 (CD36 molecule): enables, IEA
- MYD88 (MYD88 innate immune signal transduction adaptor): enables, IBA; IEA
- SYK (spleen associated tyrosine kinase): enables, IEA
- TLR2 (toll like receptor 2): enables, IEA
- UNC93B1 (unc-93 homolog B1, TLR signaling regulator): enables, IEA; IBA

Further genes annotated to more specific terms (3):
- LY96 (lymphocyte antigen 96)
- TIRAP (TIR domain containing adaptor protein)
- TLR1 (toll like receptor 1)
